# tubular endosome

Organism: Sus scrofa
Source: Gene Ontology annotations
Aspect: cellular component
Evidence codes: IBA biological aspect of ancestor; IEA electronic annotation

A network of fine tubules in the vicinity of the Golgi complex and around the centriole.

Genes annotated directly (3):
- ANKRD27 (ankyrin repeat domain 27): is active in, IBA | located in, IEA
- SNX6 (sorting nexin 6): located in, IEA
- VPS35 (VPS35 retromer complex component): located in, IEA

Identifier: GO:0097422
Parent terms: is a cellular anatomical structure; part of endosome
